mitotic cell cycle
Candida tropicalis MYA-3404, Gene Ontology annotations

Progression through the phases of the mitotic cell cycle, the most common eukaryotic cell cycle, which canonically comprises four successive phases called G1, S, G2, and M and includes replication of the genome and the subsequent segregation of chromosomes into daughter cells. In some variant cell cycles nuclear replication or nuclear division may not be followed by cell division, or G1 and G2 phases may be absent.

Identifier: GO:0000278
Parent terms: is a cell cycle
Child terms with annotated genes: mitotic cell cycle process (44)
Aspect: biological process
Evidence codes: IEA electronic annotation

Genes annotated directly: acts upstream of or within, IEA (6):
- CDC14 (phosphoprotein phosphatase)
- CTRG_04857 (uncharacterized protein)
- NUO1 (Nuo1p)
- NDH51 (Ndh51p)
- NUO2 (Nuo2p)
- RAD54 (DNA-dependent ATPase)

Further genes annotated to more specific terms (44):
MYO5, CRZ1, CDC4, SWI6, CSE4, TEM1, BNI1, SHP1, INT1, CDC28, ESP1, DAD2, YCS4, MTW1, MBP1, CDC15, BUB2, BUD2, GRR1, CCN1, NIP100, CHT3, PPH21, TPD3, SEC15,
CTRG_05667, GIN4, CTRG_05256, HIR1, DBF2, MAD2, SGO1, SWE1, CTRG_02518, SWI4, RAX2, CAC2, SPA2, KIP1, RSR1, SLA2, MPS1, CTRG_03964, KIP3
